Disease: hereditary sensory and autonomic neuropathy type 6
Species: Homo sapiens
Database: Rat Genome Database disease ontology annotations
Description: A hereditary sensory and autonomic neuropathy characterized by neonatal hypotonia, respiratory and feeding difficulties, impaired psychomotor development, and autonomic abnormalities that has material basis in homozygous or compound heterozygous in the DST gene on chromosome 6p12.
Identifier: DOID:0070151
Synonyms: hereditary sensory and autonomic neuropathy, type VI; HSAN6; HSAN VI
Parent terms: is a hereditary sensory and autonomic neuropathy; is a autosomal recessive disease
Evidence codes: IAGP association of genotype and phenotype; ISS sequence or structural similarity

Genes annotated directly (1):
- DST (dystonin): IAGP from ClinVar; IAGP from OMIM; IAGP from ClinVar PMID:16199547; 6 more
